Organism: Homo sapiens
Source: ChEA3, ARCHS4 co-expression library
Content: the 300 genes whose expression follows the factor's most closely across public RNA-seq samples

Co-expressed genes (300):
PKNOX2, CCDC13, HLA-V, HOXB13, MROH7, MC2R, TMCO5B, PPIAL4G, GABRA2, BTBD19, BORCS8, BNC2, POU2AF1, ADGRF1, ZNF414, SEPTIN7P2, IGSF9, RREB1, DAW1, GABRA3, LST1, NUPR1, RPL23AP48, GPM6A, MYLK3,
KRT26, EMX2, ZNF585B, TCF21, MORF4L2P1, USP17L17, PDE10A, REXO1L1P, SBK1, FNIP2, ADGRF2P, SAMD12, PNPLA4, GRAMD1B, NACAD, NBPF3, KCNJ5, COX5BP8, SMG1P7, CCDC125, PCDHB1, USP17L9P, KIAA1328, TARM1, DPPA4,
ATXN3, PDP2, ACOT11, HNRNPA1P54, CYB5A, ADAMTSL3, WTIP, CADM1, NPIPB4, GMFB, KCNJ6, SCAND2P, EFCAB12, RASEF, CPM, FAM228B, GADL1, ZNF347, FAM9A, RBMS3, SFTPB, SCLY, WDR87, CDK12, SPATA31E2P,
IFT81, REXO1L2P, DPY19L2P2, ACKR2, TTC7B, CCER1, RPH3A, CCDC122, FRK, EMP2, KIAA2012, KSR2, INO80C, EMCN, TMPRSS4, SULT1B1, FAM221A, INTU, RBM47, ATP10B, PEAK1, USP17L23, NAV3, CA5A, ZNF302,
SFTA3, ASB3, ZNF354B, RPLP0P2, KCNJ2, MIPOL1, ADGRF5, GOLGA6L22, TMEM212, ZNF670-ZNF695, PRKG2, DNM1P51, TSPAN6, FHAD1, ASTN2, MCF2L2, ZNF26, SFTA2, STK33, RNFT2, NEFHP1, MTRF1LP2, CFAP69, RPAP2, CEP43,
TBC1D3B, HOOK3, B4GALNT2, FSIP2, TOGARAM2, RBMS2, PIPSL, TBC1D3F, TLCD2, ZNF19, CAPS2, TEX9, USP17L11, AKR1B15, TCP10L3, CFAP54, CT55, ODF2L, KLLN, SLC14A2, WDPCP, CYB5R5, RPS6KA5, SLC44A3-AS1, SRRM4,
PITPNM3, KCNK6, GOLGA6L6, LTBR, CNKSR3, FAM90A24, NDUFV3, GOLGA6L10, GOLGA8F, MMRN2, SPATA31D5P, CFAP70, SLC22A20P, METTL21A, BSNDP1, SFT2D2, GOLGA6L4, ACBD7, CLN5, FAM169BP, GOLGA6D, ADAM32, EFHC1, ZNF70, GOLGA6L3P,
TXNDC2, GOLGA6L5P, MYORG, CRLF1, KDELR1, ITGB3BP, TBC1D28, GSTO2, CCDC30, SRRM5, SPATA32, GOLGA6B, ABCA9, WFDC2, FAM90A12, GPR82, PAQR7, SPEF2, DNAH2, CFAP221, TFPI, CARD10, ALPK1, CXCL17, SCNN1A,
OLA1P3, TMEM191C, TFAP4, SPATA31F1, DCDC1, SPANXN5, GOLGA6L9, TMC4, GOLGA6L2, GOLGA2P9, KRTAP21-4P, MAS1, PTPRB, SLC35E3, ATP8B1, KCNJ3, CYSLTR1, FER1L4, TRPM4, CYP3A5, CYP4B1, ADGRL4, ZBTB8B, SHISA9, BTBD7P1,
TIE1, ARL10, CACNA1D, TCEANC2, HERC2P8, ZNF793, DUOX1, TPH2, GTF2IP20, MROH5, HTN1, SPATA31C1, SPATA31A3, ONECUT3, GOLGA8G, ZNF445, CLIC6, TMEM78, MED9, SUCLG2P4, CALCRL, ZAN, HERC2P5, ZNF562, PTPN14,
GOLGA8R, ZNF66, PPARA, STK3, RASSF9, TCTN1, PLEKHA5, KIR3DX1, NDP, NEDD4, SPATA31D1, FGD5, CMSS1, SPINK9, DNM1P34, KYNU, DNAJC10, APOL4, MEIOC, DNAH11, APOOL, LPP, P4HA2, ARSD, TNP1,
HELB, CNGB1, MORN3, BCL6B, OAZ1, SPTLC3, CDH8, HMGA2, SLC35A3, PARP11, LRRC74B, TRIM73, TMEM192, WFDC1, ACVRL1, ZBTB7C, GTF2IRD2, PRR21, EFCAB6, SHE, PRM3, PRDM7, OR7E156P, ZNF556, ECSCR

Transcription factor: MECOM (MDS1 and EVI1 complex locus)
